Transcription factor: ZNF785 (zinc finger protein 785)
Species: Homo sapiens
Database: ChEA3 tissue library, other lower GI
Content: genes co-expressed with the factor in samples of this tissue

Co-expressed genes (300):
MOCS3, RP11-480I12.9, RRN3P3, FER1L5, SCLY, SLC50A1, PMM2, CHMP4A, IQCC, CCPG1, PGAM1P5, LLNLF-173C4.1, SPNS1, RPL23AP52, POMT1, SRP54-AS1, RPL7L1, MRPL35P3, EBPL, RP11-727A23.1, KRT18P34, CLDN34, GTF2IP12, GPR146, RNASE7,
CTD-2666L21.1, LASP1NB, SCIMP, SLC68A1, SCAND2P, SPDYE1, CCDC200, LINC00674, THTPA, RP11-353N4.5, BEAN1, UBE2Q2P1, SLC44A3-AS1, VMA12, SPDYE15, PKD2L2, MLIP, ZNF385C, DDN, CENPBD1P, CHFR, CHST12, YIPF4, TINCR, L3MBTL2,
ALDH3B1, HAUS5, RPS6KB2, LAT, TBC1D26, ATP6V0D2, SLC71A3P, HMGN2P46, RP11-58E21.1, RP11-252A24.2, ARIH2, TRIOBP, FAM90A1, RPL23AP53, GAN, SAPCD1, RP11-574K11.31, FBXW10B, ACSL6, NR2E3, ATE1OSP, PFN1P8, NMNAT1, ZC3H10, HAUS2,
RPL23AP87, TIMM23B, RP11-244E17.1, PDXDC2P, ANOS2P, RP11-423H2.1, SUZ12P1, DFFB, MED28P8, RP13-210D15.4, RPS10P14, FAM110A, FAM153B, TUBAP2, RAB40AL, FAM238B, SMIM26, RP11-231C14.6, PPP2R2D, AC129778.2, SCAND3, TANGO2, AC000095.12, RP11-12A20.6, ZNF778,
INSL6, SMIM31, CROCCP2, PRR13P5, TUBA1C, OR2U1P, GCSHP3, AP4B1, HNRNPA3P7, GOLGA2P8, FAM25BP, IL9R, RITA1, BRI3BP, RPL13P6, ZBED1, RP4-614O4.11, RP11-451G4.2, LMAN1L, XKR4, ANKRD20A4P, MRPL46, TNFRSF13C, KCNJ10, PTPRVP,
SAA2-SAA4, SNUPN, AF213884.1, RP11-529I21.2, TRGV2, PIGBOS1, CCDC180, AC004840.8, BCORP1, BANP, IGHE, SERPINA15P, PA2G4P4, TCL1B, STPG4, ENPP7P3, SPAAR, TRIM41, RP1-37E16.12, RP3-370M22.8, IDSP1, AGAP13P, SUGT1P3, ENPP7P1, BRD3OS,
RP11-368M16.7, SMIM2, CTD-2207L17.1, PFN1P6, PFN1P4, KIZ, RP11-505K9.4, GLUD1P3, LY6L, OR51F4P, RP11-72I2.1, AC093642.5, RP11-74M13.5, GJA9, RP11-690I21.3, CEP164P1, RP5-875O13.6, RP11-260N14.1, RP11-294C11.1, FAM238A, C2orf92, HSFY2, DCP1A, DLEU1, AC092573.2,
ZNF705A, LA16C-60G3.6, POLDIP2, ANXA8L1, CHRNA5, AC027682.1, TDH, RP11-98L12.2, RP11-755J8.1, OR8B1P, RP11-343C2.9, TMEM191C, RP11-6B6.3, IGHVII-44-2, RP11-574E24.3, IFT38, BPHL, FAM74A3, RP11-403I13.4, RP11-536C10.20, ZNF19, RBMY2TP, PFN1P3, PPP1R2P1, R3HDML,
GS1-600G8.4, ZNF57, RPL23AP1, RP11-236F9.2, RP11-12A20.11, SPDYE18, RP11-212P7.1, RP5-937E21.8, MOXD2P, XX-FW81066F1.2, AC025263.3, MLYCD, SLC25A24P1, RP11-440I14.4, RP11-84A14.6, NIPA2P1, RP11-586K12.13, TRGV3, TRGV1, TMEM247, FAM86B3P, RP1-172N19.1, CEACAM20, RP11-15B24.3, NBPF5P,
RP3-465N24.5, ENPP7P7, ANTXRLP1, PDZK1P1, RBMY2EP, CTXND1, WASHC2FP, HMGN2P47, RP11-157L3.6, AC096579.13, PLA2G15, VENTXP6, SLC25A24P2, RP11-403I13.9, GOLGA8M, HMGN2P20, TRBV11-1, FADS2B, AC005041.11, OR10Y1P, GPR79P, AC114737.3, AC007228.8, RP11-466F5.6, RP11-141C7.5,
RP11-274B21.12, TRBV27, PHKG2, OR5BR1P, FAM25A, AP003419.11, RP11-474N8.9, GLUD1P6, SLC6A21P, AKR1C8, RP11-392E22.5, CYP4F23P, ST3GAL1P1, ALPP, OR4B2P, ANTXRL, CCDC179, RP1-283E3.4, ATXN3L, DEFB109B, RP11-741G21.1, CTD-2134P3.2, RP11-6L6.2, CH17-478G19.2, FRRS1L,
CPLX3, AC073464.7, BP-2171C21.2, CARD14, RP11-345F18.1, BMS1P21, BMS1P7, MED28P7, CYP4A26P, RP11-481L19.3, AP005242.1, RP11-497H16.7, AGAP4, CTD-2547E10.6, OR5BK1P, OR5BT1P, FAM187B2P, UTP4, MRPS6P2, SNX18P26, API5P2, ZNF556, RP11-454P7.3, RP5-1059H15.1, CTC-479C5.6
